Set: H3K4me3_Stomach Smooth Muscle (part 1 of 3)
Species: Homo sapiens
Database: Harmonizome dataset Roadmap Epigenomics Histone Modification Site Profiles
Set type: histone modification site profile
Association: gene-histone modification site profile associations by modification of histone near gene in cell or tissue
Measurement: histone DNA-binding by ChIP-seq

Genes (6271):
A2M, AACS, AAGAB, AAR2, AARD, AARS2, AARSD1, ABAT, ABCA17P, ABCA3, ABCA6, ABCB4, ABCB7, ABCC13, ABCC3, ABCC4, ABCC6, ABCC6P1, ABCD3, ABCG2, ABCG4, ABHD1, ABHD11, ABHD12B, ABHD14A,
ABHD14A-ACY1, ABHD14B, ABHD17B, ABHD17C, ABHD3, ABHD5, ABHD6, ABITRAM, ABL2, ABLIM2, ABO, ABRAXAS1, ABT1, ABTB1, ACAA2, ACACA, ACAD10, ACAD11, ACAD8, ACADL, ACADS, ACADSB, ACAT2, ACER2, ACHE,
ACLY, ACOT12, ACOT4, ACOT7, ACOT9, ACOX1, ACP1, ACP5, ACRBP, ACSF2, ACSL1, ACSL6, ACSM3, ACTR10, ACTR2, ACTR3, ACTR3C, ACTR5, ACVR1C, ACVR2A, ACY1, ACY3, ACYP2, ADA, ADAM15,
ADAM17, ADAM23, ADAM32, ADAM5, ADAM9, ADAMTS14, ADAMTS3, ADAMTS6, ADAMTS7, ADAMTSL1, ADAMTSL5, ADAP2, ADARB2, ADAT2, ADAT3, ADCK1, ADCK2, ADCK5, ADCY2, ADCY6, ADCYAP1, ADGB, ADGRA3, ADGRB3, ADGRD2,
ADGRL1, ADGRV1, ADH5, ADK, ADORA1, ADORA2A-AS1, ADPGK, ADPRH, ADPRM, ADRA1A, ADRA2A, ADRA2B, ADRA2C, ADSS1, AFDN, AFDN-DT, AFG1L, AFG2A, AFG3L1P, AFTPH, AGA, AGBL2, AGBL4, AGBL5, AGGF1,
AGMAT, AGMO, AGO1, AGO2, AGO3, AGPAT4, AGPAT5, AGT, AGTPBP1, AHCTF1, AHCYL2, AHI1, AHI1-DT, AHSA1, AIDA, AIF1L, AIG1, AIMP2, AK5, AK7, AK8, AK9, AKAP10, AKAP11, AKAP5,
AKAP7, AKIP1, AKR1A1, AKR1B1, AKR1E2, AKR7A2, AKR7A3, AKT2, AKTIP, ALAS1, ALDH18A1, ALDH1A2, ALDH1A3, ALDH1L1, ALDH3A2, ALDH4A1, ALDH5A1, ALDH6A1, ALDOA, ALDOC, ALG10, ALG10B, ALG12, ALG14, ALG2,
ALG3, ALG6, ALG8, ALKAL1, ALKBH1, ALKBH3, ALKBH4, ALKBH6, ALOX12, ALOX5, ALPK2, ALS2CL, ALX1, ALX4, ALYREF, AMDHD1, AMER1, AMER2, AMIGO1, AMIGO3, AMMECR1L, AMN1, AMOT, AMZ2, AMZ2P1,
ANAPC1, ANAPC11, ANAPC13, ANAPC16, ANAPC2, ANAPC7, ANG, ANGPTL7, ANKDD1A, ANKEF1, ANKH, ANKIB1, ANKK1, ANKLE1, ANKRA2, ANKRD11, ANKRD13D, ANKRD16, ANKRD17, ANKRD18B, ANKRD18DP, ANKRD20A5P, ANKRD26, ANKRD27, ANKRD28,
ANKRD29, ANKRD31, ANKRD36, ANKRD36B, ANKRD37, ANKRD39, ANKRD40, ANKRD45, ANKRD49, ANKRD53, ANKRD6, ANKRD63, ANKRD9, ANKS1A, ANKS1B, ANO10, ANO3, ANPEP, ANTKMT, ANXA11, ANXA4, ANXA7, AOPEP, AOX1, AP1AR,
AP1M1, AP1S2, AP1S3, AP2A1, AP3B1, AP3B2, AP3M1, AP3S1, AP3S2, AP4E1, AP4S1, AP5M1, AP5S1, AP5Z1, APAF1, APBA1, APBA3, APBB3, APC, APCDD1L, APEH, APEX1, APEX2, APH1B, APLF,
APLN, APOBEC3B, APOBEC3F, APOBEC3G, APOC1, APOC1P1, APOM, APOO, APOOL, APRT, APTX, AQP11, AQP3, AQP5, AQR, ARAP1, ARB2A, ARC, AREL1, ARFGAP1, ARFGEF1, ARFGEF2, ARFGEF3, ARFIP1, ARFIP2,
ARFRP1, ARG2, ARHGAP1, ARHGAP12, ARHGAP22, ARHGAP26, ARHGAP33, ARHGAP44, ARHGAP5, ARHGEF10L, ARHGEF16, ARHGEF28, ARHGEF3, ARHGEF40, ARHGEF7, ARID3A, ARID3B, ARID4B, ARIH2, ARIH2OS, ARL1, ARL15, ARL16, ARL2, ARL2-SNX15,
ARL3, ARL6, ARMC10, ARMC3, ARMC5, ARMC6, ARMC9, ARMH4, ARNT2, ARPC1B, ARPC3, ARPC4, ARPC4-TTLL3, ARPIN, ARPIN-AP3S2, ARRDC1-AS1, ARSA, ARSI, ARSK, ART5, ARV1, ARVCF, AS3MT, ASAH2B, ASB1,
ASB13, ASB16-AS1, ASB2, ASB3, ASB7, ASCC1, ASCC2, ASF1A, ASH1L, ASH2L, ASNS, ASPG, ASPHD2, ASPM, ASRGL1, ASTE1, ASXL3, ATAD1, ATAD2, ATAD2B, ATAD3A, ATAD3B, ATAD5, ATE1, ATF5,
ATF6B, ATG10, ATG12, ATG13, ATG16L2, ATG3, ATG4A, ATG4B, ATG4C, ATG4D, ATIC, ATM, ATOH1, ATOSA, ATOSB, ATOX1, ATP13A2, ATP1A1-AS1, ATP1A3, ATP23, ATP2A3, ATP2B2, ATP5F1C, ATP5MC1, ATP5MC2,
ATP5MC3, ATP5ME, ATP5PB, ATP5PF, ATP6AP1, ATP6V0A1, ATP6V0D1, ATP6V1C2, ATP6V1D, ATP6V1H, ATP8A2, ATP8B1, ATP8B2, ATP8B3, ATP8B5P, ATP9A, ATP9B, ATPAF2, ATPSCKMT, ATR, ATRAID, ATRIP, ATRNL1, ATRX, ATXN1,
ATXN1L, ATXN7L2, AUNIP, AUP1, AURKAIP1, AURKB, AVEN, AXDND1, AXIN1, AZI2, AZIN1, B3GALT2, B3GALT5-AS1, B3GAT1, B3GAT2, B3GNT3, B3GNT4, B3GNT9, B4GALNT3, B4GALT6, BAALC, BAALC-AS2, BABAM1, BABAM2, BAD,
BAG1, BAG4, BAG5, BAIAP2L1, BANF1, BANF2, BATF2, BATF3, BBLN, BBOF1, BBOX1, BBS1, BBS12, BBS4, BBS5, BBS7, BCAM, BCAN, BCAS2, BCAS3, BCAT2, BCCIP, BCKDHA, BCL2A1, BCL2L12,
BCO1, BCO2, BCRP2, BCS1L, BDKRB1, BDKRB2, BDNF-AS, BEAN1, BEND6, BET1, BEX2, BHMT2, BICD1, BICD2, BICDL1, BICRAL, BIK, BKGD, BLM, BLNK, BLOC1S2, BLOC1S3, BLOC1S5, BLOC1S5-TXNDC5, BLOC1S6,
BLTP2, BLTP3A, BMAL1, BMAL2, BMP7, BMP8A, BMS1, BMS1P4, BOD1L1, BOLA1, BOLA3, BOLL, BOP1, BORA, BORCS7, BORCS7-ASMT, BORCS8, BORCS8-MEF2B, BPHL, BPNT1, BRAP, BRCA1, BRCC3, BRD3OS, BRD8,
BRD9, BRF2, BRINP2, BRIP1, BRIX1, BRME1, BRMS1L, BROX, BSCL2, BSN, BSN-DT, BST1, BST2, BTBD10, BTBD6, BTBD8, BTBD9, BTD, BTF3L4, BTN2A2, BTN3A1, BUB1B, BUD31, BYSL, C10orf71,
C10orf88, C11ORF48, C11orf52, C11orf65, C12orf42, C12orf56, C12orf60, C12orf75, C14orf119, C14orf39, C14orf93, C15orf40, C16orf46, C16orf95, C17orf100, C17orf75, C18ORF21, C19orf25, C19orf47, C19orf48P, C19orf73, C1GALT1, C1GALT1C1, C1orf122, C1orf159,
C1orf174, C1orf35, C1orf50, C1orf53, C1QBP, C1QL4, C1QTNF3, C1QTNF4, C1QTNF6, C21orf91, C22orf23, C2CD4C, C2orf42, C2orf69, C2orf76, C3orf52, C3orf62, C3orf80, C4orf33, C4orf36, C4orf46, C4orf51, C5orf15, C5orf22, C5orf34,
C5orf52, C5orf63, C6orf118, C6orf52, C6orf62, C8orf33, C8orf48, C9orf40, C9orf43, C9orf85, CA12, CA13, CA14, CA3, CA5B, CA7, CA8, CA9, CAB39L, CABCOCO1, CABP7, CABYR, CACFD1, CACNA1A, CACNA1E,
CACNA2D2, CACNA2D3, CACNB4, CACNG4, CACYBP, CADM4, CADPS, CAGE1, CALB1, CALB2, CAMK1D, CAMK2N2, CAMKV, CAMLG, CAMSAP1, CAMSAP3, CAMTA2, CANX, CAPG, CAPN10, CAPN15, CAPRIN2, CAPSL, CAPZA1, CARD10,
CARD16, CARF, CARINH, CARM1, CARMIL3, CARNS1, CASC15, CASC2, CASK, CASP4, CASP8, CASS4, CASTOR1, CAT, CATSPERE, CATSPERT, CATSPERZ, CAVIN3, CBFA2T2, CBFA2T3, CBL, CBX2, CBX8, CBY1, CC2D1A,
CC2D2B, CCBE1, CCDC110, CCDC121, CCDC122, CCDC124, CCDC13, CCDC134, CCDC137, CCDC138, CCDC14, CCDC141, CCDC144BP, CCDC15, CCDC150, CCDC152, CCDC160, CCDC163, CCDC167, CCDC169, CCDC169-SOHLH2, CCDC170, CCDC171, CCDC175, CCDC178,
CCDC180, CCDC181, CCDC184, CCDC185, CCDC22, CCDC24, CCDC28A, CCDC28B, CCDC3, CCDC32, CCDC38, CCDC39, CCDC43, CCDC51, CCDC57, CCDC59, CCDC6, CCDC62, CCDC66, CCDC68, CCDC74A, CCDC81, CCDC82, CCDC83, CCDC85B,
CCDC88C, CCDC9, CCDC92, CCDC97, CCKAR, CCKBR, CCN3, CCNA1, CCNA2, CCNB2, CCND3, CCNDBP1, CCNE1, CCNE2, CCNF, CCNG2, CCNJL, CCNK, CCNL2, CCNQ, CCPG1, CCR1, CCRL2, CCSAP, CCSER1,
CCT5, CCT6A, CCT6B, CCT7, CCZ1, CCZ1B, CD164, CD24, CD274, CD2BP2, CD320, CD37, CD40, CD46, CD82, CD8A, CD99L2, CD99P1, CDC123, CDC16, CDC20, CDC20B, CDC23, CDC25A, CDC25C,
CDC37, CDC37L1, CDC40, CDC42BPB, CDC42BPG, CDC42EP5, CDC42SE2, CDC6, CDC7, CDCA7, CDH10, CDH12, CDH15, CDH18, CDH2, CDH24, CDH5, CDH9, CDHR1, CDHR3, CDIN1, CDIP1, CDIPT, CDK1, CDK11A,
CDK11B, CDK19, CDK2, CDK5R1, CDK5R2, CDK5RAP1, CDK5RAP2, CDK5RAP3, CDK9, CDKL2, CDKL3, CDKL5, CDKN2A, CDKN2B, CDKN2B-AS1, CDKN3, CDPF1, CDS1, CDYL2, CEACAM1, CEBPA, CEBPZ, CECR2, CECR7, CELF6,
CELSR2, CELSR3, CEMIP, CENATAC, CENPA, CENPBD1P, CENPE, CENPF, CENPH, CENPL, CENPM, CENPN, CENPO, CENPP, CENPQ, CENPU, CENPW, CEP104, CEP126, CEP131, CEP135, CEP152, CEP162, CEP164, CEP170B,
CEP19, CEP192, CEP20, CEP250, CEP295, CEP41, CEP43, CEP57, CEP63, CEP70, CEP72, CEP76, CEP78, CEP83, CEP85L, CERCAM, CERS4, CERS5, CES2, CETN2, CETN3, CETN4P, CFAP100, CFAP107, CFAP119,
CFAP144, CFAP161, CFAP206, CFAP20DC, CFAP210, CFAP221, CFAP251, CFAP263, CFAP298, CFAP299, CFAP300, CFAP36, CFAP410, CFAP418, CFAP43, CFAP44, CFAP46, CFAP47, CFAP52, CFAP57, CFAP58, CFAP65, CFAP70, CFAP91, CFAP95,
CFDP1, CFL1P1, CFTR, CGN, CGNL1, CGREF1, CH25H, CHAC1, CHAC2, CHAD, CHAF1B, CHAMP1, CHCHD1, CHCHD10, CHCHD2, CHCHD5, CHCHD6, CHCHD7, CHD5, CHD6, CHDH, CHERP, CHFR, CHIC1, CHKB,
CHKB-CPT1B, CHLSN, CHM, CHMP1A, CHMP2B, CHMP4C, CHRD, CHRDL2, CHRM1, CHRNA5, CHRNA7, CHRNB4, CHST13, CHST14, CHST6, CHST9, CHSY1, CHTF18, CHTF8, CHUK, CIAO2B, CIAPIN1, CIB2, CIBAR1, CIBAR1-DT,
CIDEA, CIDEB, CIDECP1, CILP, CILP2, CIMAP1C, CIMAP3, CIMIP2B, CIMIP2C, CIMIP6, CINP, CIP2A, CISD2, CIT, CITED1, CIZ1, CKAP2L, CKAP5, CKMT2, CKS1B, CKS2, CLASP1, CLBA1, CLCC1, CLCN4,
CLCN7, CLDN1, CLDN12, CLDN23, CLDN7, CLEC10A, CLEC2L, CLGN, CLHC1, CLIC3, CLIP1, CLIP2, CLIP3, CLN6, CLN8, CLNS1A, CLPB, CLPSL2, CLPTM1L, CLSPN, CLTCL1, CLXN, CLYBL, CMAHP, CMC1,
CMC4, CMPK1, CMPK2, CMSS1, CMTM8, CMTR1, CNDP2, CNIH3, CNOT10, CNOT9, CNP, CNPY1, CNPY4, CNTF, CNTN1, CNTN5, CNTNAP2, CNTNAP3B, CNTNAP5, CNTROB, COA1, COA4, COA5, COA6, COCH,
COG1, COG6, COG7, COG8, COL11A1, COL18A1, COL22A1, COL23A1, COL25A1, COL27A1, COL3A1, COL4A5, COL4A6, COL7A1, COL8A1, COL8A2, COLCA1, COLEC12, COLGALT1, COMMD10, COMMD3, COMMD3-BMI1, COMMD4, COMMD8, COMMD9,
COPB1, COPE, COPG1, COPG2, COPS2, COPS7A, COPS9, COPZ1, COQ2, COQ3, COQ5, COQ6, COQ9, CORO1B, CORO2A, CORO2B, COX11, COX14, COX15, COX16, COX19, COX4I1, COX5A, COX5B, COX6A2,
COX7A2, COXFA4L2, COXFA4L3, CPA6, CPAP, CPEB1, CPLX1, CPNE4, CPNE8, CPPED1, CPSF1, CPSF3, CPSF4, CPSF7, CPVL, CPXM1, CR1, CR1L, CRACDL, CRACR2A, CRAT, CREB1, CREB3L4, CREBL2, CREG2,
CRELD1, CRELD2, CRIP3, CRIPT, CRMA, CRMP1, CRNDE, CROT, CRPPA, CRYAB, CRYBA2, CRYBB2P1, CRYBG1, CRYGD, CRYL1, CS, CSGALNACT2, CSNK1G1, CSNK1G2, CSNK2A2, CSTB, CSTF2, CSTPP1, CTBP1, CTDP1,
CTDSPL, CTH, CTHRC1, CTNNA2, CTNNA3, CTNNBIP1, CTNND2, CTNS, CTR9, CTSF, CTSH, CTU1, CTU2, CTXN2, CUTC, CUX1, CWC15, CWC25, CWC27, CWF19L2, CWH43, CXADR, CXCL1, CXCL2, CXCL3,
CXCL5, CXCR4, CXorf38, CXorf58, CXXC4, CYB561, CYB561A3, CYB5A, CYB5B, CYB5D1, CYB5D2, CYB5R1, CYB5R2, CYB5R5, CYCS, CYFIP1, CYP24A1, CYP26A1, CYP2J2, CYP2U1, CYP4F12, CYP4F24P, CYP4V2, CYP4X1, CYREN,
CYRIB, CYSLTR1, CYTL1, CZIB, D2HGDH, DACH2, DACT2, DAGLA, DAP, DAPK2, DARS2, DAW1, DBF4, DBF4B, DBI, DBNDD1, DBT, DBX2, DCAF1, DCAF11, DCAF12L1, DCAF12L2, DCAF13, DCAKD, DCBLD1,
DCBLD2, DCC, DCDC1, DCLRE1B, DCPH1, DCPS, DCTD, DCTN5, DCTN6, DCTPP1, DCUN1D1, DCXR, DDI2, DDIT4L, DDO, DDOST, DDX11, DDX11L2, DDX12P, DDX19A, DDX23, DDX31, DDX42, DDX46, DDX49,
DDX5, DDX50, DDX52, DDX54, DDX55, DDX59, DDX60, DDX60L, DEAF1, DECR2, DEF8, DEGS2, DELE1, DEMA1, DENND11, DENND1B, DENND1C, DENND2C, DENND3, DENND6B, DEPDC1, DEPDC1B, DEPDC5, DERL2, DERL3,
DESI1, DET1, DEUP1, DFFB, DGAT2, DGCR5, DGCR6, DGCR6L, DGCR8, DGKI, DGKZ, DGUOK, DHCR24, DHCR7, DHDH, DHFR, DHODH, DHPS, DHRS1, DHRS4, DHRS4L1, DHRS4L2, DHRS7, DHRS7C, DHX29,
DHX30, DHX35, DHX38, DHX57, DHX8, DIAPH3, DIDO1, DIPK1A, DIPK1B, DIRAS2, DIRAS3, DIRC3, DIS3, DISC1, DISP2, DISP3, DKC1, DKK1, DLEU7, DLG2, DLGAP5, DLL1, DLL4, DLX1, DLX2,
DLX3, DLX6, DMAC1, DMAC2, DMAC2L, DMAP1, DMC1, DMD, DMGDH, DMRT3, DMWD, DNA2, DNAAF1, DNAAF10, DNAAF11, DNAAF19, DNAAF3, DNAAF4-CCPG1, DNAAF5, DNAAF8, DNAAF9, DNAH10, DNAH11, DNAH12, DNAH14,
DNAH6, DNAH7, DNAH8, DNAI3, DNAI4, DNAJA2, DNAJA3, DNAJB9, DNAJC10, DNAJC11, DNAJC12, DNAJC13, DNAJC14, DNAJC17, DNAJC18, DNAJC24, DNAJC27, DNAJC27-AS1, DNAJC28, DNAJC3, DNAJC4, DNAL1, DNAL4, DNASE1L1, DNER,
DNM3, DNMT3A, DNMT3B, DNPEP, DNPH1, DOC2A, DOC2B, DOCK1, DOCK2, DOCK3, DOCK5, DOCK6, DOCK8, DOCK9, DOK1, DOK4, DOK7, DOLPP1, DONSON, DORIP1, DPCD, DPH2, DPH3, DPH5, DPH6,
DPM1, DPM3, DPP3, DPP6, DPP7, DPP9, DPY19L2P2, DPY19L2P4, DPY19L3, DPY30, DPYS, DPYSL2, DPYSL4, DPYSL5, DRAM2, DRC1, DRC11, DRC2, DRC4, DRC5, DRC7, DRC9, DRD1, DRD4, DRG1,
DRG2, DROSHA, DSCAM, DSCC1, DSCR9, DSG2, DSP, DTD1, DTD2, DTL, DTNB, DTNBP1, DTWD2, DTX3, DTX3L, DTYMK, DUOX1, DUS2, DUS3L, DUS4L, DUSP12, DUSP18, DUSP2, DUSP23, DUSP26,
DUSP28, DUSP4, DUSP8, DUT, DXO, DYDC1, DYDC2, DYM, DYNC2H1, DYNC2I2, DYNC2LI1, DYNLL1, DYNLRB1, DYNLRB2, DYNLT2B, DYNLT3, DYNLT5, DYRK1A, DZANK1, DZIP1L, DZIP3, E2F1, E2F2, E2F5, E2F6,
E2F7, E2F8, EAF1, EAF2, EBF4, EBNA1BP2, EBP, EBPL, ECD, ECE2, ECH1, ECHDC3, ECHS1, ECI1, ECI2, ECRG4, ECSIT, ECT2L, EDA2R, EDAR, EDC3, EDEM2, EDEM3, EDF1, EEF1A2,
EEF1AKMT1, EEF1AKMT2, EEF1AKMT3, EEF1B2, EEF1DP3, EEF1E1, EEF1E1-BLOC1S5, EEF1G, EEF2, EEFSEC, EFCAB10, EFCAB12, EFCAB13, EFCAB6, EFCAB7, EFEMP2, EFHC1, EFHC2, EFHD1, EFL1, EFNA5, EFNB3, EFR3B, EFS, EFTUD2,
EGF, EGFEM1P, EGFLAM, EGR4, EHD3, EHHADH, EHMT1, EID2B, EIF1AD, EIF2AK4, EIF2B1, EIF2S1, EIF2S3, EIF3D, EIF3F, EIF3G, EIF3I, EIF3J, EIF3K, EIF4E1B, EIF4E2, EIF4ENIF1, EIF5A2, EIF5B, EIF6,
ELAPOR2, ELAVL2, ELL3, ELMOD2, ELMOD3, ELOB, ELOF1, ELOVL1, ELOVL2, ELOVL3, ELOVL7, ELP1, ELP2, ELP3, ELP4, ELP5, EMBP1, EMC3, EMC4, EMC6, EMC7, EMC8, EMG1, EMID1, EMILIN3,
EML1, EML5, EMSY, EMX1, EMX2, EN2, ENDOV, ENHO, ENKD1, ENO4, ENOX2, ENPEP, ENPP1, ENPP2, ENPP4, ENPP5, ENSA, ENTPD3, ENTPD3-AS1, ENTPD5, ENTPD7, ENTPD8, ENTR1, ENTREP2, ENY2,
EOLA1, EOMES, EPB41L4A, EPB41L4B, EPB41L5, EPC2, EPCAM, EPG5, EPHA1, EPHA4, EPHA6, EPHA8, EPHB2, EPHB6, EPHX2, EPHX4, EPM2A, EPOP, ERAL1, ERAP2, ERBB2, ERBIN, ERCC2, ERCC3, ERCC4,
ERCC6, ERCC6L, ERCC6L2-AS1, EREG, ERG28, ERGIC3, ERI1, ERI2, ERICH1, ERICH3, ERICH6, ERICH6B, ERLEC1, ERLIN1, ERMAP, ERMARD, ERMP1, ERN1, ERO1A, ERO1B, ERP29, ERP44, ERVMER34-1, ESF1, ESPL1,
ESPN, ESR2, ESRP1, ESYT3, ETF1, ETFDH, ETFRF1, ETNK2, ETNPPL, ETV4, ETV5, EVA1C, EVC2, EVI5L, EXD2, EXD3, EXO1, EXO5, EXOC3, EXOC3-AS1, EXOC5, EXOSC1, EXOSC10, EXOSC3, EXOSC7,
EXOSC9, EXT2, EXTL1, EXTL3, EYA3, EZH1, EZH2, F10, F2RL1, F3, F5, FA2H, FAAH, FAAP100, FABP3, FADS3, FADS6, FAF1, FAF2, FAH, FAHD1, FAHD2A, FAHD2B, FAIM2, FAM110A,
FAM110C, FAM111B, FAM114A2, FAM117B, FAM120A2P, FAM120AOS, FAM124B, FAM131B, FAM131C, FAM135A, FAM149B1, FAM151B, FAM156A, FAM161A, FAM161B, FAM163A, FAM167A, FAM168A, FAM168B, FAM171A2, FAM181B, FAM184B, FAM185A, FAM193B, FAM201A,
FAM204A, FAM20A, FAM216A, FAM217B, FAM221A, FAM222A, FAM222B, FAM229B, FAM241B, FAM24B, FAM24B-CUZD1, FAM27C, FAM3A, FAM3B, FAM3C, FAM43B, FAM47E-STBD1, FAM50B, FAM53A, FAM66B, FAM76A, FAM76B, FAM78B, FAM81A, FAM86C1P,
FAM86C2P, FAM86DP, FAM86EP, FAM89A, FAM90A1, FANCA, FANCB, FANCC, FANCD2, FANCE, FANCF, FANCI, FANCL, FAR1, FARS2, FASN, FASTK, FASTKD3, FASTKD4, FBF1, FBH1, FBLIM1, FBLL1, FBLN7, FBN2,
FBXL12, FBXL13, FBXL18, FBXL19-AS1, FBXL20, FBXL6, FBXL9P, FBXO16, FBXO17, FBXO2, FBXO21, FBXO22, FBXO25, FBXO3, FBXO38, FBXO4, FBXO40, FBXO45, FBXO47, FBXO48, FBXO5, FBXW10, FBXW10B, FBXW2, FBXW4,
FBXW8, FBXW9, FCF1, FCHO1, FCHSD1, FCSK, FDPS, FDX2, FDXACB1, FDXR, FECH, FEM1A, FEN1, FERD3L, FERRY3, FEZF2, FFAR4, FGD3, FGD6, FGF1, FGF12, FGF14-IT1, FGF18, FGF19, FGF22,
FGFR4, FGR, FHIP1A, FHIP1B, FHIT, FHOD1, FHOD3, FIBCD1, FICD, FIG4, FIGNL1, FJX1, FKBP11, FKBP14, FKBP15, FKBP8, FKBP9, FKRP, FKTN, FLACC1, FLCN, FLJ16779, FLJ22184, FLJ30679, FLJ36777,
FLJ37035, FLJ45513, FLT1, FLT3, FLT3LG, FLT4, FLVCR1, FLVCR1-DT, FLVCR2, FLYWCH2, FMC1, FMNL1, FMO4, FMO5, FN3K, FNBP1L, FNDC4, FOLH1, FOXA1, FOXD1, FOXI3, FOXJ1, FOXP2, FOXQ1, FOXRED1,
FOXRED2, FPGT, FPGT-TNNI3K, FRA10AC1, FRAS1, FREM2, FREM3, FRG1BP, FRK, FRMPD1, FRMPD4, FRRS1L, FRY, FSAF1, FSIP1, FSIP2, FST, FSTL5, FTCDNL1, FTO, FUBP3, FUT9, FXYD3, FYCO1, FZD10,
FZD2, FZD6, FZD9, G0S2, G6PD, GAA, GAB3, GABPA, GABRA1, GABRE, GAD2, GADL1, GAL, GALE, GALK2, GALNS, GALNT10, GALNT12, GALNT17, GALNT3, GALNT4, GALNT5, GALNT6, GALNTL6, GALR1,
GAN, GAPDH, GAR1, GAREM2, GARIN5A, GARNL3, GARRE1, GARS1, GAS1, GAS2, GAS2L2, GAS2L3, GAS6, GATA5, GATAD1, GATAD2A, GATB, GATC, GATD1, GBA1LP, GBGT1, GBP1P1, GBP4, GBX1, GCC1,
GCC2, GCLC, GCSH, GDAP1L1, GDAP2, GDE1, GDF5, GDF7, GDPD5, GEMIN6, GET1, GFER, GFM2, GFOD2, GFOD3P, GFRA3, GFUS, GGACT, GGH, GGN, GGPS1, GGT1, GGTA1P, GID4, GID8,
GIMAP2, GIN1, GINM1, GINS1, GINS2, GINS3, GINS4, GIPC1, GJA3, GJB2, GJB3, GJB6, GJC3, GJD2, GK, GKAP1, GLB1L2, GLB1L3, GLCE, GLDC, GLE1, GLI4, GLMN, GLMP, GLO1,
GLOD4, GLP1R, GLRA3, GLRB, GLRX, GLRX5, GLS2, GLT8D1, GLUD2, GMDS, GMEB2, GMFB, GMIP, GMPPB, GMPR2, GNAI3, GNAQ, GNAZ, GNB1L, GNE, GNG3, GNG5, GNG7, GNGT2, GNL3,
GNL3L, GNMT, GNPAT, GNPDA1, GNPDA2, GNPTG, GNS, GOLGA1, GOLGA2, GOLGA3, GOLGA7B, GOLGA8A, GOLPH3L, GOLT1A, GOLT1B, GON7, GORAB, GORASP1, GOSR1, GOSR2, GPALPP1, GPAM, GPAT3, GPAT4, GPATCH11,
GPATCH2, GPATCH3, GPATCH4, GPBAR1, GPBP1L1, GPC2, GPC3, GPC5, GPD1, GPD1L, GPKOW, GPM6B, GPN1, GPN3, GPR107, GPR132, GPR137, GPR137B, GPR150, GPR153, GPR158, GPR160, GPR161, GPR162, GPR19,
GPR27, GPR3, GPR39, GPR63, GPR75, GPR75-ASB3, GPR83, GPRC5A, GPRC5B, GPRC5C, GPS1, GPSM1, GPT2, GRAMD1B, GRAMD1C, GRAMD2A, GREB1L, GRHL1, GRHL2, GRID1, GRIK1, GRIP1, GRIPAP1, GRK3, GRK4,
GRK6, GRM8, GRN, GRPEL1, GRPEL2, GRTP1, GRWD1, GSDMD, GSDME, GSS, GSTA4, GSTCD, GSTM2, GSTM4, GSTM5, GSTO2, GSTT1, GSTZ1, GTF2E1, GTF2E2, GTF2F1, GTF2F2, GTF2H2C, GTF2H2C_2, GTF2H3,
GTF2H5, GTF3C2, GTF3C3, GTF3C4, GTF3C5, GTF3C6, GTPBP10, GTPBP4, GTSE1, GTSE1-DT, GUCD1, GUCY2EP, GUSBP4, GUSBP5, GXYLT1, H1-10, H1-10-AS1, H2AC11, H2AC14, H2AC15, H2AC8, H2AZ1, H2BC10, H2BC14, H2BC18
